# NKX21

Organism: Homo sapiens
Source: ChEA3, GTEx co-expression library
Content: the 300 genes whose expression follows the factor's most closely across GTEx samples

Co-expressed genes (300):
NKX2-1-AS1, RMST, SFTA3, PRTG, TSHR, TG, RGL3, PAX8, INPP5J, IYD, SLC26A7, ZNF804B, FOXE1, SLC5A8, EPOR, LIPG, NPNT, CRYGN, HOOK3, LNCNEF, LCN12, PBX4, ATP13A4, MROH1, PKHD1L1,
ZNF486, DNAAF4, GOLGA8M, TPO, MIR3907, COL23A1, HIRA, SNX1, PLEKHH1, IVD, LINC01508, PDE8B, LINC01571, SLC26A4, GRK1, ENTREP1, ZBED2, KLHL14, KCNJ16, WDR72, MBIP, SALL4, LINC02036, RCBTB1, IFT140,
SLC12A8, SNX22, HHEX, PLVAP, C16orf89, SLC4A11, SLC25A29, PLA2G6, GGT2P, ZNF114, SPRING1, PRKX, KCNC3, MSANTD2, LINC01444, VEGFA, TPMT, RASSF4, RAB11B, CLN5, LPCAT2, PARM1, DIO1, PPP1R13B, LINC00896,
CPQ, DEFB131A, CTSB, MUC15, MBD6, KNSTRN, GGT3P, PLA2R1, MHENCR, MPPED2, BMP8A, GLCCI1, TMEM50B, GAL3ST3, RHPN1, SLCO2A1, SLC16A11, AFAP1L2, TMEM147-AS1, LRP2, TMEM243, APLP2, MTCH1, ST3GAL1, SLC4A5,
DAPK2, SLC17A5, GOLGA8B, TMED4, SDC2, MNMIP1, GOLGA8Q, FLT4, DUOX2, KATNIP, TFF3, SEMA3D, TRIB1, ISM1, SHISA2, PEF1, KATNAL2, AGRN, APTR, PCED1A, WDR86, TCERG1L, CPAP, RECQL5, IFT25,
TCERG1L-AS1, AFF1, CALR, MRPS25, ZNF90, GFRA2, COL4A3, PDIA3, PCSK2, TMT1A, USP49, ID4, FREM2, PPIL2, TLE6, POLI, HSP90B1, LUC7L2, IL15, ATP8A1, OR2A1, SALL1, GOLGA8A, PLEKHG4B, LRP8,
GALNT18, SCUBE3, OR11L1, RAP1GAP, FRAS1, SUCNR1, CYTH2, TDRP, ARHGAP8, CCDC57, DUOX1, BCAM, HSD17B4, HEMK1, SMAD9, TRMT9B, ITPR3, LINC00336, STX12, SNX5, DRC11, MGAT4C, WFDC8, KRT7-AS, EPB41L5,
DUOXA1, WDR6, TMEM267, NPC2, GRAMD2A, FGFRL1, NEAT1, CRABP1, PPP6R3, PABPC1L, PLPP3, AKT2, RBM19, TXNL1, ST3GAL5, ZMAT1, ZNF76, ITSN2, KRT7, SPG7, RAG2, MTERF4, TBL1XR1, LUC7L, OSBPL3,
UBXN11, TMEM234, ESAM, PAPOLG, ZNF737, CDC50B, MAT2A, EPM2AIP1, TBL1Y, SORD, UBA1, LINC01806, PAX8-AS1, LINC01886, OR2A42, PAN2, MIR135A2, UST, GLIS3, NEK8, FSCN2, SCNN1A, MARVELD2, ATN1, TSTD1,
ZNF606, CROT, SCARF1, GLIS3-AS1, PLXNB1, DDX17, ACAD8, PATZ1, ASAH1, FRMPD3, KDR, ATP1A1, PTPN9, ENOSF1, MT1F, ABHD11, PIGQ, TFCP2L1, PHF20L1, LRP5L, ZMIZ2, ADGRL2, IPCEF1, RAB36, GMEB2,
SH3BP5-AS1, GOLGA8R, ZC3H7B, YY1, S100A13, PFKFB2, OBSL1, SREK1, FAAH, DMRT3, RHOXF1-AS1, OCLN, PRPSAP1, RBM39, FNDC1, HOOK2, LRRC75B, DIO2, RING1, ZMIZ1, RNF170, ZDHHC1, TMEM245, DYNC2I2, RNF144B,
RTN4RL2, LINC01586, LINC01519, ZNF512B, TMEM125, SRSF5, PRDX1, ZNF154, CSGALNACT1, PWRN3, AMELY, GGA2, EFCAB13, VSIG10, PGAP3, CREB3L2, LY6S-AS1, SDCCAG8, SPINT1-AS1, BEND7, DDX56, LIPI, MESD, MMP15, SLC11A2
